cellular response to peptidoglycan (GO:0071224)
Rattus norvegicus, miEAA, GO Annotations indirect mature

microRNAs (4):
rno-miR-144-3p, rno-miR-21-5p, rno-miR-29a-3p, rno-miR-344b-1-3p
